Organism: Homo sapiens
Source: Enrichr library Rare Diseases AutoRIF Gene Lists
Set type: genes associated with a disease
Resource: https://amp.pharm.mssm.edu/geneshot/

Genes (106):
- ADAM22 (ADAM metallopeptidase domain 22)
- AIRE (autoimmune regulator)
- APOE (apolipoprotein E)
- ATM (ATM serine/threonine kinase)
- ATP2A1 (ATPase sarcoplasmic/endoplasmic reticulum Ca2+ transporting 1)
- BCR (BCR activator of RhoGEF and GTPase)
- BRCA1 (BRCA1 DNA repair associated)
- BRCA2 (BRCA2 DNA repair associated)
- C5 (complement C5)
- C6 (complement C6)
- C9orf72 (C9orf72-SMCR8 complex subunit)
- CA1 (carbonic anhydrase 1)
- CA2 (carbonic anhydrase 2)
- CCDC125 (coiled-coil domain containing 125)
- CD4 (CD4 molecule)
- CD52 (CD52 molecule)
- CDC42 (cell division cycle 42)
- CDKN2A (cyclin dependent kinase inhibitor 2A)
- CHMP2B (charged multivesicular body protein 2B)
- CIT (citron rho-interacting serine/threonine kinase)
- CLCN1 (chloride voltage-gated channel 1)
- CNTN2 (contactin 2)
- CNTNAP2 (contactin associated protein 2)
- CPM (carboxypeptidase M)
- CRP (C-reactive protein)
- CYP19A1 (cytochrome P450 family 19 subfamily A member 1)
- EDAR (ectodysplasin A receptor)
- EGR2 (early growth response 2)
- FH (fumarate hydratase)
- FLCN (folliculin)
- FMR1 (fragile X messenger ribonucleoprotein 1)
- FTO (FTO alpha-ketoglutarate dependent dioxygenase)
- FUS (FUS DNA/RNA binding protein)
- GAL (galanin and GMAP prepropeptide)
- GALE (UDP-galactose-4-epimerase)
- GARS1 (glycyl-tRNA synthetase 1)
- GLA (galactosidase alpha)
- GRM5 (glutamate metabotropic receptor 5)
- HEY2 (hes related family bHLH transcription factor with YRPW motif 2)
- HIF1A (hypoxia inducible factor 1 subunit alpha)
- HINT1 (histidine triad nucleotide binding protein 1)
- HOXB13 (homeobox B13)
- HTT (huntingtin)
- KCNA1 (potassium voltage-gated channel subfamily A member 1)
- KCNA2 (potassium voltage-gated channel subfamily A member 2)
- KCNA6 (potassium voltage-gated channel subfamily A member 6)
- KCNB1 (potassium voltage-gated channel subfamily B member 1)
- KCND3 (potassium voltage-gated channel subfamily D member 3)
- KCNQ1 (potassium voltage-gated channel subfamily Q member 1)
- KCNQ2 (potassium voltage-gated channel subfamily Q member 2)
- L1CAM (L1 cell adhesion molecule)
- LGI1 (leucine rich glioma inactivated 1)
- LIPE (lipase E, hormone sensitive type)
- LMNA (lamin A/C)
- LRP4 (LDL receptor related protein 4)
- MAL (mal, T cell differentiation protein (MAL blood group))
- MAPT (microtubule associated protein tau)
- MBP (myelin basic protein)
- MECP2 (methyl-CpG binding protein 2)
- MOG (myelin oligodendrocyte glycoprotein)
- MOS (MOS proto-oncogene, serine/threonine kinase)
- MPZ (myelin protein zero)
- MTM1 (myotubularin 1)
- MUSK (muscle associated receptor tyrosine kinase)
- NAV1 (neuron navigator 1)
- NBN (nibrin)
- NODAL (nodal growth differentiation factor)
- NOS1AP (nitric oxide synthase 1 adaptor protein)
- NOTO (notochord homeobox)
- OLAH (oleoyl-ACP hydrolase)
- OSCAR (osteoclast associated Ig-like receptor)
- PALM (paralemmin)
- PAM (peptidylglycine alpha-amidating monooxygenase)
- PMP22 (peripheral myelin protein 22)
- POMC (proopiomelanocortin)
- PRKN (parkin RBR E3 ubiquitin protein ligase)
- PTHLH (parathyroid hormone like hormone)
- RAC1 (Rac family small GTPase 1)
- RAD50 (RAD50 double strand break repair protein)
- RBFOX3 (RNA binding fox-1 homolog 3)
- RHOA (ras homolog family member A)
- RYR1 (ryanodine receptor 1)
- RYR2 (ryanodine receptor 2)
- RYR3 (ryanodine receptor 3)
- SARS1 (seryl-tRNA synthetase 1)
- SCD (stearoyl-CoA desaturase)
- SCN10A (sodium voltage-gated channel alpha subunit 10)
- SCN4A (sodium voltage-gated channel alpha subunit 4)
- SCN5A (sodium voltage-gated channel alpha subunit 5)
- SLK (STE20 like kinase)
- SMS (spermine synthase)
- SRF (serum response factor)
- SRI (sorcin)
- SRL (sarcalumenin)
- STRADA (STE20 related adaptor alpha)
- STUM (stum, mechanosensory transduction mediator homolog)
- TNF (tumor necrosis factor)
- TNFRSF1A (TNF receptor superfamily member 1A)
- TNFRSF1B (TNF receptor superfamily member 1B)
- TP63 (tumor protein p63)
- TRPA1 (transient receptor potential cation channel subfamily A member 1)
- TTN (titin)
- VCP (valosin containing protein)
- VHL (von Hippel-Lindau tumor suppressor)
- ZMIZ1 (zinc finger MIZ-type containing 1)
- ZNF365 (zinc finger protein 365)

Set: Isaac's syndrome
